# gfzf (GST-containing FLYWCH zinc-finger protein)

Organism: Drosophila melanogaster
Source: TFLink, small- and large-scale evidence

Targets (570):
14-3-3epsilon, Abi, Abl, Acsl, Acsl-RA, AdipoR, Adss, AIF, Alas, alien, alpha-Man-Ib, alphaTub84D, AlstR-RB, alt, Amph, anne, AnxB11, Aos1, AP-1gamma, apolpp, Aps, Arc42, Arl4, Arpc4, arr,
Ask1, ast, AstA-R1, Atg2, Atg8a, ATPsynC, aurB, awd, Axud1, baf, Bap111, betaCOP, BicD, bol, BORCS5, Bre1, brv3, Bsg, bsk, BTBD9, bug, bun, bwa, C3G, Caf1-55,
CaMKII, CanB2, cbc, Cbl, Cbp20, CCDC53, Cdc27, Cdk12, cg, cg-RF, CG10011, CG10260-RB, CG10405, CG10581, CG10602, CG10731, CG10731-RA, CG10874, CG10874-RB, CG11138-RC, CG11362, CG11436, CG12054, CG12093, CG13192,
CG13204, CG13484, CG13560, CG13560-RA, CG13762-RB, CG13807, CG13917, CG14005, CG14073, CG14229, CG14292, CG14292-RA, CG14435, CG14710, CG1486, CG14967-RA, CG15460-RB, CG15460-RC, CG15528, CG15601, CG1571, CG15739, CG15744-RA, CG15747, CG15912,
CG16888, CG16903, CG16974, CG16974-RA, CG17078, CG17090-RA, CG17127, CG17127-RA, CG17186, CG17568, CG17681, CG17681-RA, CG17746, CG1943, CG1998, CG2202, CG2211, CG2260, CG2875, CG2931, CG2991, CG30394, CG30414-RA, CG30428, CG3085,
CG3104, CG31122, CG31637, CG31717, CG31998, CG31998-RA, CG32017, CG32147, CG32202, CG3225, CG32264, CG32264-RB, CG32264-RE, CG32264-RF, CG32436, CG32473, CG32473-RA, CG32473-RB, CG32473-RC, CG32782-RC, CG33558-RA, CG33635, CG33635-RA, CG3408, CG34163,
CG34199, CG3735, CG3764, CG3808, CG3847, CG3918, CG42340, CG45049, CG46311, CG5003, CG5087, CG5134, CG5273, CG5569, CG5823, CG5854, CG6040, CG6685, CG6686, CG6983, CG7071, CG7156, CG7227, CG7231, CG7239,
CG7546, CG7656, CG7943, CG7974, CG8043, CG8173, CG8441, CG8516, CG8675, CG8765, CG8924, CG8939, CG9107, CG9171, CG9257, CG9281, CG9469, CG9609, CG9674, CG9727, CheB42c, CheB42c-RA, chm, chm-RA, cib,
cic, cid, Cip4, Cip4-RB, CkIIbeta, clu, cn, colt, cos, COX4, COX8, Cpes, crim, Crk, CSN8, CtIP, CtsL1, CycY, Cyfip, cype, Cypl, dbe, Dcps, Dd, dgo,
dgt1, Dhdds, Dhpr, Dhx15, Diap2, dmrt93B, dmt, Dmtn, dod, dom, Dronc, drongo, drongo-RC, drongo-RE, drpr, dsh, E(Pc), Edem2, egl, Egm, eIF2Bdelta, eIF2Bepsilon, eIF3g1, EndoA, Evi5,
Exo70, Faf2, FBXO11, fdl, fh, Fib, Fkbp39, Frl, fs(2)ltoPP43, fs(2)ltoPP43-RA, fs(2)ltoPP43-RB, fz4, Gbeta76C, Gef26-RC, GLaz, GLaz-RA, GlcAT-I, Gmer, gpp, GramD1B, Grip71, Grip91, gs, Gug, gukh,
Hacd2, hang, Hap40, HDAC1, Hel25E, HemK1, HINT1, HipHop, Hipk, Hmbs, Hmgcr, hob, hoip, HP5, HP5-RB, Hsc70-4, Hyccin, Hydr2, inc, Ing3, IntS1, Invadolysin, Iru, Jasper, jb,
JMJD6, jog-RB, Jupiter, Kdm2, kdn, Khc-73, Kif3C, Klp68D, Klp98A, kra, kri, l(1)G0004, l(2)05287, l(2)05714, l(2)05714-RB, l(2)gl, l(3)neo43, lace, Lam, Larp4B, lbk, lbk-RA, lectin-24Db, LIMK1, Lk6,
Lnpk, LRP1, Lrrk, LTV1, mad2, Marf, mask, mbf1, Mcr, MCTS1, MED1, MED23, MED4, MED9, Meltrin, Men-b, mib1, MICU1, mim, mip120, mldr, Mpcp2, MRG15, mRpL13, mRpL15,
mRpL45, mRpS16, mRpS22, mRpS30, mRpS6, msn, msps, MTF-1, mthl8, Muted, N, Nacalpha, Ncoa6, Nemp, NHP2, noi, Not11, Nprl3, nrm, nSMase, NUCB1, nudC, Nuf2, Nup205, Nup35,
Nup75, oaf, Ocrl, ORMDL, Oseg1, oxt, P32, P5cr-2, Paf-AHalpha, Pak3, Pat1, Pbgs, Pc, Pdhb, PDZ-GEF, PEK, Pex3, Pgant7, Phb2, Pi3K92E, Pi4KIIIalpha, pico, Pink1, Pis, Pits,
Pk92B-RC, Pka-C1, PlexB, Pli, plx, PNUTS, pod1, DNApol-epsilon-RA, DNApol-epsilon, PolE1, Polr1H, PpV, prominin-like, Prosbeta3, Prosbeta5, Pur-alpha, px, px-RC, r, r-l, Rab23, Rab26, Rab5, Rad23, Rala, ras,
raskol, Ravus, Rbf, rdgBbeta, Remo, RFeSP, rgr, rgr-RA, Rheb, RhoGAP71E, Rhp, Rim2, Rip11, RNASEK, RNF220, ro, roh, RpL17, RpL29, RpL3, RpL32, RpL8, Rpn13, Rpn9, RpS11,
RpS13, RpS14a, RpS14b, RpS15Aa, RpS17, RpS19b, RpS21, RpS26, RpS30, RpS3A, Rpt4, Rpt4-RA, Rrp47, Rtnl2, rux, S, S6k, Sap30, Sar1, SCaMC, Sce, schlank, SdhB, Sec61beta, Sec8,
SecS, Sema1a, Septin1, Set2, Sgf11, Sgf29, sgg, Sgt, shot, sick, simj, Sin3A, Sirup, siz, Slh, slpr, smg, smo, SNF4Agamma, Snoo, Snoo-RD, snRNP-U1-C, Socs36E, solo, Sos,
Spase22-23, spen, Spt-I, Spt6, Src64B, Srlp, Srrm234, sta, Stam, Stim, Strump, stx, Su(var)2-HP2, Su(var)3-7, Sulf1, swa, Sxl, syndapin, Syx1A, T48, Taf1, TAF1B, Taldo, Tbc1d8-9, Tbcc,
TBPH, Tdg, tefu, TfIIS, Thd1-RA, Tlk, tlk-RC, Tmf, tmod, tmod-RA, tmod-RC, tos, Tpst, trbd, Try29F, Tsen54, Tsp42Ed, Tsp42Ee, twf, twr, UbcE2H, Ube4B, Ufl1, Ulp1, Unc-115a,
Unc-76, Upf2, upSET, UQCR-C2, Usf, Usf-RB, Usp15-31, uzip, vas, Vha26, VhaAC39-1, VhaM9.7-b, vls, WASp, Xrcc2, Zif, zip, Ziz, Zyx
